Organism: Danio rerio
Source: FishEnrichr library Phenotype GeneRIF
Set type: genes linked to the term through PubMed papers that mention both

Genes (11):
- slit1b (slit homolog 1b (Drosophila))
- cdh1 (cadherin 1, type 1, E-cadherin (epithelial))
- neurod1 (neuronal differentiation 1)
- cdc14b (cell division cycle 14B)
- actl6a (actin like 6A)
- pals1a (protein associated with LIN7 1, MAGUK p55 family member a)
- cdh2 (cadherin 2, type 1, N-cadherin (neuronal))
- robo3 (roundabout, axon guidance receptor, homolog 3 (Drosophila))
- fbxo5 (F-box protein 5)
- cdc14aa (cell division cycle 14Aa)
- kif11 (kinesin family member 11)

Gene set: exit from mitosis
